# intermembrane

Organism: Homo sapiens
Source: Harmonizome dataset GeneRIF Biological Term Annotations
Set type: biological term
Association: gene-biological term associations from literature-supported statements describing functions of genes
Measurement: association by literature curation

Genes (17):
BID, VDAC1, GFER, GLTP, TTPA, BAX, NDUFA8, NDUFB7, HTRA2, OPA1, SCP2, PNPT1, HSD3B2, CHCHD4, NDUFS5, TIMM50, SOD1
